Organism: Homo sapiens
Source: Harmonizome dataset CCLE Cell Line Gene CNV Profiles
Set type: cell line
Association: gene-cell line associations by copy number variation of gene across cell lines
Measurement: copy number variation by microarray

High copy number (620):
HDX, PDZRN4, RPS6KA6, CYLC1, POU3F4, ZKSCAN7, CDA, ZFAND2A, UNCX, DNASE2, RTBDN, MAST1, GADD45GIP1, RAD23A, DAND5, KLF1, SYCE2, GCDH, FARSA, CALR, ZNF490, MAGOHB, KLRC1, TAS2R50, TAS2R20,
PRH1, TAS2R13, PRR4, TAS2R9, TAS2R7, TAS2R10, TAS2R8, KLRA1P, TAS2R14, PRH2, YBX3, TAS2R19, STYK1, CD69, CLEC1B, CLEC9A, CLEC2A, CLEC2B, CLEC7A, CLEC12A, KLRF1, CLEC1A, KLRF2, CLEC12B, CLEC2D,
KLRD1, CLECL1, GABARAPL1, OLR1, KLRC4, LOC374443, KLRB1, MMD2, OCM, CCZ1, GET4, FLJ44511, PDGFA, MIR339, FOXL3-OT1, LOC442497, ADAP1, SUN1, PRKAR1B, DNAAF5, FAM20C, CYP2W1, COX19, COXFA4, RNF216P1,
ACTB, RBAKDN, RBAK, RBAK-RBAKDN, RNF216-IT1, SLC29A4, FSCN1, MIR589, FBXL18, TNRC18, ZNF815P, RNF216, PHF14, KLRK1, KLRC4-KLRK1, CRPPA-AS1, ZNF791, SNORD41, FBXW9, DHPS, MAN2B1, WDR83OS, WDR83, TNPO2, TRIR,
GET3, ZNF799, ZNF709, ZNF564, ZNF443, JUNB, BEST2, HOOK2, RNASEH2A, PRDX2, TMEM52B, RADIL, PAPOLB, TMEM106B, ARL4A, SCIN, AGR2, TSPAN13, GPR146, GPER1, CHLSN, BZW2, IER2, STX10, NACC1,
TRMT1, LYL1, CACNA1A, NFIX, THSD7A, WIPI2, STARD8, EFNB1, YIPF6, MEOX2, PER3P1, ANKMY2, SOSTDC1, ZNF442, ZNF625, ZNF563, ZNF433, ZNF44, ZNF763, ZNF20, ZNF788P, ZNF136, ZNF625-ZNF20, MRM3, GEMIN4,
DBIL5P, TLCD3A, ZNF878, ZNF700, ZNF844, DOCK10, AGR3, ICA1, LRRC72, HOPX, SRP72, ARL9, CRACD, PAICS, AASDH, PPAT, KLRC3, RPL36A, BTK, RPL36A-HNRNPH2, AHR, ZDHHC4, INTS15, ZNF853, ZNF12,
GRID2IP, FAM220A, KDELR2, RAC1, DAGLB, CYTH3, ZNF439, ZNF69, PMS2CL, EXOC1, MIOS, RPA3, UMAD1, VWDE, GLCCI1, SPMAP2L, IGFBP7-AS1, CPAMD8, DGKB, CHM, RAB9B, OPHN1, NXF4, ARMCX5, GPRASP3,
ARMCX5-GPRASP2, TMSB15A, GPRASP1, GPRASP2, PLP1, R3HDM1, CRPPA, CEP135, SRD5A3-AS1, TMEM165, CLOCK, AIMP2, EIF2AK1, USP42, ZNF890P, LOC644145, ZNF653, ACP5, ZNF627, ECSIT, CNN1, ELAVL3, ELOF1, ODAD3, PRKCSH,
TSPAN16, ANGPTL8, TMEM205, PLPPR2, RGL3, CCDC159, RAB3D, SWSAP1, EPOR, ZNF823, DOCK6, KANK2, ZNF491, ZNF440, ZNF441, ZNF833P, C1GALT1, NXPH1, PMS2, RASL11B, LINC01618, NMU, PDCL2, LINC00971, CDH13,
ESX1, FAM199X, LOC286437, ZCCHC18, RAB40AL, LINC00630, BEX1, NXF3, SRD5A3, KDR, LOC100131257, COL28A1, FAM32A, CIB3, HSH2D, ERVMER34-1, MIR4449, DANCR, SNORA26, LRRC66, SGCB, RAB8A, OR10H5, OR10H1, KLF2,
UCA1, AP1M1, TMEM31, GLRA4, PARG, PARGP1, KLRC2, CYP4F24P, DCUN1D4, USP46, SPATA18, GRIP1, GRIA3, UBE2DNL, POF1B, ZNF711, EPS15L1, FOXR2, SLC25A53, RRAGB, FIP1L1, VPS53, LINC00661, OR10H4, ZXDB,
RNU6-35P, CYP4F11, TPM4, NDUFB7, MIR639, DNAJB1, TECR, CLEC17A, OR10H3, SCFD2, CYP4F2, OR10H2, REST, DACH2, TCEAL3, TCEAL4, TCEAL1, MORF4L2-AS1, MORF4L2, BEX4, LINC00905, LNX1-AS1, KIT, CYP4F3, ZXDA,
POLR2B, NOA1, IGFBP7, SPINK2, GIPC1, PTGER1, USP51, LOC113230, PRKACA, SAMD1, MIR4536-1, MAGEH1, ENOX2, OR7C1, ZNF333, STAG2, XIAP, CYP4F8, OR7A17, RASAL3, RLN3, RPL21P44, CHIC2, GSX2, APOOL,
SATL1, UQCRBP1, ASF1B, ADGRL1, LOC100507373, PKN1, ZNF71, PALM3, IL27RA, VCF2, PAGE5, MTRNR2L10, PAGE3, SLC25A14, RBMX2, ZNF280C, GPR119, RAB33A, OR7A10, OR7A5, ADGRE2, THOC2, CYP4F22, PGLYRP2, MIR1470,
WIZ, AKAP8L, AKAP8, PDGFRA, LNX1-AS2, LNX1, BEX3, BEX2, TCEAL9, TCEAL7, TCEAL5, TCEAL8, FAAH2, EPHX3, BRD4, TSR2, FGD1, ITIH6, ADGRE5, PGK1, UBQLN2, TRO, MAGED2, PFKFB1, SNORA11,
PAGE2B, OCRL, APLN, SASH3, BCORL1, ELF4, AIFM1, SMARCA1, SH2D1A, DCAF15, RFX1, KLF8, CCL4L1, CCL4L2, ETV1, CCL3L1, CCL3L3, RAB40A, PODNL1, GNL3L, CPT1B, CHKB-CPT1B, NOTCH3, APEX2, ALAS2,
XPNPEP2, ZDHHC9, UTP14A, SCO2, CC2D1A, TYMP, OR7C2, PAGE2, CHKB-DT, SPIN3, SLC1A6, TEKTL1, PGAM4, MAGT1, ATP7A, COX7B, CHKB, MAPK8IP2, SYCE3, KLHDC7B, SRSF7, GALM, MIR27A, MIR181C, MIR24-2,
BRME1, NANOS3, MIR181D, MIR23AHG, MIR23A, C19orf53, YJU2B, MRI1, ADGRE3, CASP14, RLIM, IL1RAPL2, SPIN2A, SPIN2B, ATRX, TMSB15B, ZSWIM4, DDX39A, EOLA1-DT, IDS, HACL2, SYDE1, OR1I1, MIR545, MIR421,
MIR374C, ZCCHC13, MIR374B, MIR374A, XIST, SLC35E1, FGF16, CCZ1B, JPX, SLC16A2, H2BW2, EOLA2, MAGEA11, EOLA1, TMEM185A, NEXMIF, FTX, H2BW1, CIMAP1B, ABCB7, ZDHHC15, AFF2, CYP4F12, TSIX, NBDY,
GLOD4, DUX4L4, MAGEA8, ROCK1P1, APBA1, MIR767, MIR105-1, MIR105-2, MAGEA5P, CCNQ, DUSP9, PNCK, SLC6A8, PRH1-PRR4, MIR4656, AP5Z1, FOXK1, MAGEA12, MAGEA3, CSAG1, MAGEA6, CETN2, MAGEA10, LOC100533997, BGN,
PNMA5, PNMA3, MED26, OPN1MW2, OPN1MW, DOC2B, SSR4, SRPK3, PLXNB3, IDH3G, BCAP31, ABCD1, PDZD4, L1CAM, TFAMP1, PSMG3-AS1, PSMG3, GABRQ, NSDHL, TMEM187, MIR3202-1, MIR3202-2, HCFC1, ATP2B3, MIR718,
IRAK1, NAA10, RENBP, OPN1LW, TEX28, TKTL1, MICALL2, MIR384, INTS1, TMEM184A, MAFK, AVPR2, CARD11, MRM2, NUDT1, SNX8, HAUS7, GABRA3, MECP2, MAGEA1, ZNF275, ZFP92, ARHGAP4, LOC653486, ELFN1,
MIR4655, EIF3B, OR2V2, CHST12, BRCC3, FUNDC2, CMC4, MTCP1, BRAT1, AMZ1, TTYH3, LOC100506388, RAB39B, CLIC2, TREX2, FAM3A, ZNF185, RPL10, SNORA70, LIAT1, MIR4648, LFNG, RPH3AL, MAD1L1, G6PD,
IKBKG, TAFAZZIN, DNASE1L1, ATP6AP1, FAM50A, GDI1, UPRT, RFLNB, IQCE, COL3A1, MIR1245B, MIR1245A, MIR3606, SMIM9, SLC10A3, F8, UBL4A, LAGE3, PLXNA3, CTAG2

Low copy number (93):
PLSCR1, MIR181A1HG, PTCHD3, HS6ST2, PCDHGA1, PCDHGA6, PCDHGA7, PCDHGA4, PCDHGB2, PCDHGB5, PCDHGB6, PCDHGB7, PCDHGB1, PCDHGA3, PCDHGA2, PCDHGA8, PCDHGA12, PCDHGA11, PCDHGB3, PCDHGA5, PCDHGA9, PCDHGA10, PCDHGB4, ALDH9A1, LSM8,
TRPC7, LOC340074, BEND3P3, OR52E8, BCAS3, TIMM23, NCOR2, CTSLP2, GRAPL, SLC36A3, GABRB3, PARP8, ARHGEF12, TMLHE, GCNT1, SMIM10L2B, RAP2C, STK26, MBD5, SEC24D, MIR424, MIR503HG, MIR19B2, MIR542, RTL8A,
RTL8B, MIR20B, RTL8C, MIR450A2, PHF6, MIR18B, PLAC1, MIR450A1, MIR92A2, MIR503, SMIM10, CCDC160, MIR450B, MIR363, MIR106A, LINC00629, MBNL3, HPRT1, TFDP3, USP26, GPC4, PABIR3, PABIR2, MOSPD1, PGA3,
PGA4, HS6ST2-AS1, FRMD7, TGIF2LX, CPXCR1, SNX29, GPC3, OR2T2, OR2T3, ZDHHC11, TGIF2LY, PABPC5, MRGPRX1, ZNF205, ZNF213, ZNF205-AS1, NOX5, FBXL7

Set: SW579
disease: squamous cell carcinoma (Cell Line Ontology, CLO_0009220)
